Organism: Homo sapiens
Source: Probes & Drugs

Targets (40):
- SLC6A3 (solute carrier family 6 member 3): biochemical pActivity 6.0
- CACNA1C (calcium voltage-gated channel subunit alpha1 C): biochemical pActivity 5.3
- HTR2A (5-hydroxytryptamine receptor 2A): antagonist; biochemical pActivity 8.68
- ADRA2A (adrenoceptor alpha 2A): antagonist; biochemical pActivity 7.96
- CCK (cholecystokinin): biochemical pActivity 6.0
- HTR1A (5-hydroxytryptamine receptor 1A): antagonist; biochemical pActivity 6.28
- CCKBR (cholecystokinin B receptor): biochemical pActivity 6.0
- ADRA2C (adrenoceptor alpha 2C): agonist; biochemical pActivity 8.57
- HTR3A (5-hydroxytryptamine receptor 3A): biochemical pActivity 5.3
- ADRA1B (adrenoceptor alpha 1B): antagonist
- OPRD1 (opioid receptor delta 1): biochemical pActivity 6.0
- KCNH2 (potassium voltage-gated channel subfamily H member 2): biochemical pActivity 5.89; cellular pActivity 5.95
- ARRB1 (arrestin beta 1): biochemical pActivity 6.0
- SCN5A (sodium voltage-gated channel alpha subunit 5): biochemical pActivity 4.6; cellular pActivity 4.6
- HTR1D (5-hydroxytryptamine receptor 1D): antagonist; biochemical pActivity 8.14
- HTR1B (5-hydroxytryptamine receptor 1B): biochemical pActivity 6.96
- OPRM1 (opioid receptor mu 1): biochemical pActivity 6.0
- NTS (neurotensin): biochemical pActivity 6.0
- HTR1E (5-hydroxytryptamine receptor 1E): biochemical pActivity 5.99
- DRD4 (dopamine receptor D4): antagonist; biochemical pActivity 7.42
- HTR2C (5-hydroxytryptamine receptor 2C): antagonist; biochemical pActivity 7.72
- HRH1 (histamine receptor H1): antagonist; biochemical pActivity 7.47
- DRD2 (dopamine receptor D2): antagonist; biochemical pActivity 8.44; drug target
- ADRA2B (adrenoceptor alpha 2B): antagonist; biochemical pActivity 8.4
- ADRA1A (adrenoceptor alpha 1A): antagonist; biochemical pActivity 7.96
- CHRM2 (cholinergic receptor muscarinic 2): biochemical pActivity 5.06
- GABRA1 (gamma-aminobutyric acid type A receptor subunit alpha1): biochemical pActivity 6.0
- KCND3 (potassium voltage-gated channel subfamily D member 3): cellular pActivity 4.2
- TBXA2R (thromboxane A2 receptor): biochemical pActivity 6.0
- DRD3 (dopamine receptor D3): antagonist; biochemical pActivity 8.12
- ADRB1 (adrenoceptor beta 1): biochemical pActivity 5.3
- OPRK1 (opioid receptor kappa 1): biochemical pActivity 6.0
- DRD1 (dopamine receptor D1): antagonist; biochemical pActivity 6.26
- SIGMAR1 (sigma receptor chaperone 1): biochemical pActivity 5.84
- HTR7 (5-hydroxytryptamine receptor 7): antagonist; biochemical pActivity 8.17
- ADRB2 (adrenoceptor beta 2): biochemical pActivity 5.3
- SCN10A (sodium voltage-gated channel alpha subunit 10): biochemical pActivity 5.3
- CYSLTR1 (cysteinyl leukotriene receptor 1): biochemical pActivity 6.0
- DRD5 (dopamine receptor D5): biochemical pActivity 7.54
- TAC1 (tachykinin precursor 1): biochemical pActivity 6.0

Compound: PALIPERIDONE
